# Norrie disease

Organism: Rattus norvegicus
Source: Rat Genome Database disease ontology annotations
Evidence codes: ISO sequence orthology; ISS sequence or structural similarity

A syndrome characterized by degenerative and proliferative changes of the neuroretina resulting in congenital blindness along with progressive mental disorders in about 50% of patients and sensorineural deafness in about 33% of patients, and that has material basis in mutation in the NDP gene on chromosome Xp11.

Genes annotated directly (3):
- Fzd4 (frizzled class receptor 4): ISS from MouseDO
- Ndp (norrin cystine knot growth factor NDP): ISO from CTD; ISO from OMIM; ISO from ClinVar PMID:11748312; 1 more
- Tspan12 (tetraspanin 12): ISO from ClinVar PMID:25250762

Identifier: DOID:0060844
Synonyms: Anderson-Warburg syndrome; atrophia bulborum hereditaria; Congenital Progressive Oculo-Acoustico-Cerebral Degeneration; Episkopi blindness; Fetal Iritis Syndrome; ND
Parent terms: is a West syndrome; is a X-linked recessive disease; is a blindness; is a nervous system disease
